Mlxip
Mus musculus, miEAA, NPInter mature

microRNAs (6):
mmu-miR-30a-3p mmu-miR-30b-3p mmu-miR-30c-2-3p mmu-miR-30d-5p mmu-miR-30e-3p mmu-miR-384-3p
